# procambium

Organism: Homo sapiens
Source: Harmonizome dataset TISSUES Text-mining Tissue Protein Expression Evidence Scores
Set type: tissue
Association: protein-tissue associations from automated text-mining of biomedical literature
Measurement: association by text-mining

The part of the primary meristem of a plant that forms cambium and primary vascular tissues. (BRENDA Tissue and Enzyme Source Ontology, BTO_0001119)

Genes (606):
PI16, APLF, MAP2K4, MNX1, CHURC1, GUSB, NAA15, SECISBP2, TRAPPC9, LSM4, NALF2, PPCS, HMX2, LRP5, ME1, AGPS, ARF6, PIWIL1, HMX1, PCK2, PCK1, ZKSCAN7, NSF, CRYZ, GPI,
CDKN2A, MYB, GSTM1, SKAP2, DNTT, CCNB1, LOX, GLUL, UGP2, PANX3, ASNS, FCN3, MMD, TNPO2, MDH1, DNAH8, MGAM, ARF4, MDH2, UGDH, C1orf174, CNGB1, DNAJC22, IDH2, ESYT1,
CTSD, PPP1R14A, EIF5A, WDR53, IDH1, GLUD1, ATP8A1, RDH11, FBP1, SLC26A2, CPM, PPA1, ATN1, KRT6A, SLC5A4, PLAC8, HVCN1, UXS1, TRIM25, CAD, TAP1, DICER1, TREH, DBI, MAPK6,
SLC71A2, CALM3, TXN, CALM2, CALM1, KLHL27, STPG1, PFKM, YJU2B, TST, GLDC, PFN2, ASPG, CIRBP, PAOX, LARS1, TARS1, SOD2, RNASE1, SELENBP1, GLUD2, SLC25A1, GLRX, PFN4, XPR1,
IGSF9, DCTN2, PPAN, STK16, MUSTN1, COL18A1, EPGN, LIN9, HPGDS, ACP3, LYST, CASK, GSTA3, GSTA4, GSTA2, NPEPPS, HK1, PKP1, GSTA1, PKLR, TRPC4AP, ATP12A, PPP1R17, DNAJB6, COMT,
GAPDH, PKP2, TERF1, RNASET2, FAU, KRT75, PGK1, DSC2, ASB2, ALG11, PARVA, EFS, CBS, ME2, CWC15, RAB1A, HOPX, NR1D1, DSG2, PGAM2, SERPINB1, PFN1, ADH5, CDK5R1, FOXL2,
DSC3, GOT1L1, ASL, MGAT4C, PGAM1, ME3, MTHFD1L, BPGM, AOC3, PPP1R12A, INTU, ATP4A, SLC35A2, RGS2, INF2, ECD, TUB, SLC6A16, SLC10A3, MLST8, PROS1, SLC6A9, HSPD1, ETFA, HSPA4,
WFDC13, IRF6, MANBA, SLC6A5, HLA-DRA, POLR3GL, PHF1, RAPGEF5, PKM, RPS19, NASP, DECR1, CS, MTSS1, SLC6A18, POC1A, GCM2, SERPINB8, LIM2, RB1, SLC6A17, PNMA2, UBAC1, SLC6A12, POLN,
SLC6A13, PLS1, NACAD, CYP20A1, MS4A2, RBM10, ACSL1, BZW1, CTU2, CUTC, POLR2A, MBNL1, GNA12, RGMB, OPRPN, PIK3CA, RBBP9, CAT, RPL9, SLC6A14, TECR, TRIM37, SIX1, DAND5, MACF1,
POLE, TYR, MATK, USP9X, MIA, NHS, RHOC, PHLPP1, AGO1, UBE2D4, THUMPD1, SLC6A20, RNASEH2A, HGS, ZHX2, KIR2DL3, SDSL, ZNF174, PI3, PIGP, SLC2A5, UBE2E1, UBE2T, SLC6A15, HIVEP2,
EIF5A2, NEDD8, DUSP11, MTR, UBE2E3, ALB, KIR2DL1, TEF, PAX7, PPME1, SRC, PEG10, SLC35B4, XYLB, MB, SLC6A11, APOE, DBH, SRY, SMOX, OPN1LW, OPN1MW2, SHMT2, ATP11A, CLEC2A,
OPN1MW, CRYGD, BRD1, GLE1, CINP, GDF6, SLC6A8, GFER, ACAT2, CTRL, BGLAP, ZNF318, PTBP1, SLC6A1, SPX, ZBTB17, SIX2, BMP2, SOX9, RAE1, UBE2G2, CLMP, DCD, GCDH, TGFB1,
RFK, PRRC2A, PCBP4, NME1-NME2, UBE2L3, ACAN, CTSA, UGT8, CALR, COPB1, HAS1, KLK15, BAZ2A, MYD88, SLC6A19, TPI1, RPS3A, SIX6, PCNA, COL10A1, PNLIP, UGGT1, SUGP1, CASD1, PRAMEF20,
MN1, PIN1, TMEM131, DSG1, GSX1, DNA2, UBE2A, SLC15A4, TAL1, TFAP2A, UBE2I, RPS3, DSG3, KHK, GML, KIF22, IFI44L, SHMT1, GOLPH3, ISYNA1, RETNLB, MIPEP, NETO2, FDFT1, PRAMEF12,
NME2, MYLIP, OXSM, SIX5, GSDMA, SPARC, EEF2, BDH2, PRKAR1A, TAS1R2, FES, GALM, CCT2, KAT6A, CCT5, PTP4A3, ITGA2, EEF1A1P6, FDPS, ZBTB25, ATAD3C, UBE2C, SLC35E2B, PAF1, PRKACB,
SIX4, HMGA1, DTYMK, EXOC7, TLR2, SMR3B, LINC00207, OPA3, CALB2, BMP7, JUP, MAN2A1, CDH4, RPL22, HHAT, SND1, SAMHD1, SNN, RNASE3, TNNI3, ACOT7, MYCL, CCL24, EFNB1, NR0B1,
BBX, INVS, SPP1, BCO1, PTH1R, ALPG, DSP, SLC6A7, ALPL, LDB3, DHPS, ALPP, IDI1, ENO1, AGK, PCP4, COL6A1, BFSP2, SDF4, F2, HBD, MAT1A, HOXC6, SLC6A6, EDN1,
MYOG, TGFB2, FBXO7, RABAC1, LGALS4, UBE2N, MNT, OSTC, TCERG1, EEF1A1, SLC6A3, AXIN2, MIB2, RNF31, PHC2, CSN1S1, PTOV1, CEP104, AADAT, ZFYVE1, TP53, RPS16, GLRX2, MTCH2, HMGCS1,
ATAD2, LAP3, CTSC, XPNPEP1, GSS, NLRX1, SMCP, IRX2-DT, UBE2D2, HMGCS2, MMP11, SORD, ORM2, PMP2, PPIG, IGF1, ANGPTL7, MPIG6B, ERF, FEZF1, TMEM11, NPHS1, SIX3, MAFF, CDA,
LAX1, BCHE, COLQ, CLNS1A, DCK, GSTP1, CCDC34, ZFR, MYOD1, F13B, STAB2, RECQL4, WDHD1, CHL1, UROS, BMP4, EFNA5, PLCH2, SERPINB3, CASR, AHR, SRPX2, SERPINA4, MAN2C1, SPAG1,
GBE1, CMAS, POLL, DFFA, G6PC1, GBA1, XPC, FBLL1, UTY, WDFY2, GSR, ZNF347, HBB, NPTX2, APCS, HSPA8, PRDX6, KMT2A, MT3, TMEM51, CYP1A1, ALDH18A1, VWF, TOP1, LMNA,
SDS, GYPA, PGLYRP1, TGFBR1, ARHGEF1, NOBOX, CLCN2, COL2A1, FUCA1, TP63, HADHA, KYAT1, ACAT1, ACO1, NRAS, THEM4, BCR, LGALS13, PFAS, DKKL1, TGFB3, CFAP74, PANX2, CA8, SMAD4,
HRAS, A4GALT, MECOM, NOG, UAP1, CDIPT, PYGB, LBR, PYGL, OR10K1, DPP9, PYGM, ACLY, CTSB, KLF10, IL6, ATG4C, ACOX1, ILF3, WNT10A, POR, MBD1, WAPL, COL1A1, GLG1,
NUTM1, KCNK6, ABAT, GPX5, GPX4, ALLC, DHRS2, RAB2A, HEXA, GHSR, HPD, MID2, KLK11, GPX1, HMOX1, ACSS3, SNRNP40, SHF, CYP4B1, ACHE, EXO1, ERBB2, TFAM, EXT1, AMT,
CTSL, GALE, XDH, FEZF2, RGN, GALP
